Transcription factor: ZNF488 (zinc finger protein 488)
Species: Homo sapiens
Database: ChEA3 tissue library, prostate
Content: genes co-expressed with the factor in samples of this tissue

Co-expressed genes (300):
NPBWR1, NKX1-2, H3C8, AL133244.1, CNN2P4, MTCO1P42, WNT3A, LHX5, CNN2, AJUBA, GPS2P1, NGB, RP11-259P6.3, VOPP1, TRIM6-TRIM34, GTF3C5, RP5-961K14.1, S1PR5, KHDC1L, BID, PCSK9, CST6, GALNT14, ARSI, SLC6A2,
CTD-3020H12.3, TRAF2, H2BC10, H2AC10P, WNT10A, MAFA, RAB34, CHST7, RGS19, RP11-436J20.1, PGAP4, C2CD4C, UNG, H1-1, CH17-296N19.1, COLGALT1, PHF19, TOR4A, MISP, RP11-775L16.1, RAE1, ACD, ILRUN, ARL4D, DAGLB,
HROB, RHOD, DLK2, HIC2, FANCE, RUVBL2, GPC1, CYBA, RP11-1166P10.1, NUP188, CALHM3, ELF4, PKN3, CCDC187, NRM, SDC4, TTC7A, CGB7, PI4K2A, NXT1, MRPL28, AGPAT2, CDK4, RFWD3, WDR5,
NECTIN1, TBC1D2, EDAR, MED27, LY6K, CDCA7, EBI3, TINAGL1, ANKS6, MCM5, TRIM32, DYNC2I2, PLP2, ACOT4, XXBAC-BPG246D15.9, CLDN9, CDH3, FLII, PLIN3, AMOTL2, CAPN1, PDLIM1, ZDHHC7, KDM1A, ZNF574,
BAK1, RPS2P28, MCM2, UBTD1, EXOSC5, DUS2, EXT1, ULBP2, AMFR, GAPDHP67, F11R, PPP1CA, GLA, IFI27L2, MEAK7, LY6E, LMNB2, PSMB8, HOXA1, NELFB, FZD2, SAE1, AGAP2, POLD1, FANCA,
CHMP1A, DUSP13B, OLFML2A, FOXE1, ZNF219, EMC8, CARD11, HPS6, EIF3C, KRT33A, TOR1A, SLC10A3, TMEM250, P2RX5, FAT2, PRICKLE3, ST6GALNAC4, PPP5C, RAB35, CARD19, FSCN1, EFTUD2, CCNF, H2BC12L, HAUS4,
UCK1, EIF6, LLGL1, TAP2, PLCD3, CPA5, POLR2C, H3C3, CH507-9B2.5, RTN4R, DDX56, H1-3, SPINDOC, CH17-12M21.1, PRPF4, DMAC2, AURKB, MROH6, TIMCCP1, CDC20P1, TUBB6, FSTL3, TPD52L2, ZNF581, SLC3A2,
RPS2P39, RNF114, ALKBH1, SMYD5, TUBB4B, C19orf33, PSMB10, ABHD15, PPP1R26, RP11-810P12.1, COTL1, ARHGAP23, TRIM29, ERCC2, VAC14, ADA, CEP72, SUV39H1, CDCA7L, RP11-274J15.2, PAK6, CEP85, WDR54, H2BC9, FAHD2B,
KRT19P1, NTF4, EHD4, SPATA16, UBE2SP2, DHX8, PMPCA, DCAF15, UBAC1, RMI2, TRIP6, HAUS7, CDKN2A, CDC34, SNX8, CIAPIN1, PDXK, H2BP1, PTK7, YKT6, KRT8P7, KPTN, CCT7, WDR18, ZNF416,
CDCA4, CAVIN1, SLC39A1, KREMEN2, SIRT4, RP11-159J3.1, GRWD1, CARM1, ANKRD33B, THOC6, H2BC27P, GIPC1, CCHCR1, CGAS, ADAP1, THAP11, IQCJ-SCHIP1, KRT8P32, TMEM216, CRABP2, MAP3K9, TOR1B, PLCB3, TRAFD1, ADRM1,
TRIM16, NAGS, IL27RA, WIPI2, LRFN4, EPHB2, SACK1G, POLA2, DNM1, NFKBIE, IST1, ASPHD2, NUAK2, PRKAR1B, TFDP1, KRT8P22, NCLN, MRPL11, SLC2A6, ZSWIM3, FOLR1, SFN, SNRPB, UBE2C, KRT18P40,
APCDD1L, CDC20, KRT18P19, FXYD5, THSD1, RELB, TRIM47, RP11-544M22.13, PSMG3, TNFRSF1A, HMGA1, HSPA2, CAD, DDB1, MCM3, DMKN, LPAR5, ST6GALNAC2, TTI1, ASB6, RFLNB, ZMYND19, ERLIN1, SH3BP1, PSMB7
